Organism: Homo sapiens
Source: Probes & Drugs

Targets (22):
- PRE2: inhibitor; covalent; biochemical pActivity 7.23
- PRE3: inhibitor; covalent
- PSMA1 (proteasome 20S subunit alpha 1): inhibitor; biochemical pActivity 8.89; drug target
- PSMA2 (proteasome 20S subunit alpha 2): inhibitor; biochemical pActivity 8.89; drug target
- PSMA3 (proteasome 20S subunit alpha 3): inhibitor; biochemical pActivity 8.89; drug target
- PSMA4 (proteasome 20S subunit alpha 4): inhibitor; biochemical pActivity 8.89; drug target
- PSMA5 (proteasome 20S subunit alpha 5): inhibitor; biochemical pActivity 8.89; drug target
- PSMA6 (proteasome 20S subunit alpha 6): inhibitor; biochemical pActivity 8.89; drug target
- PSMA7 (proteasome 20S subunit alpha 7): inhibitor; biochemical pActivity 8.89; drug target
- PSMA8 (proteasome 20S subunit alpha 8): inhibitor; biochemical pActivity 8.89; drug target
- PSMB1 (proteasome 20S subunit beta 1): inhibitor; biochemical pActivity 8.89; drug target
- PSMB10 (proteasome 20S subunit beta 10): inhibitor; biochemical pActivity 8.89; drug target
- PSMB11 (proteasome subunit beta 11): inhibitor; biochemical pActivity 8.89; drug target
- PSMB2 (proteasome 20S subunit beta 2): inhibitor; biochemical pActivity 8.89; drug target
- PSMB3 (proteasome 20S subunit beta 3): inhibitor; biochemical pActivity 8.89; drug target
- PSMB4 (proteasome 20S subunit beta 4): inhibitor; biochemical pActivity 8.89; drug target
- PSMB5 (proteasome 20S subunit beta 5): inhibitor; biochemical pActivity 8.89; drug target
- PSMB6 (proteasome 20S subunit beta 6): inhibitor; biochemical pActivity 8.89; drug target
- PSMB7 (proteasome 20S subunit beta 7): inhibitor; biochemical pActivity 8.89; drug target
- PSMB8 (proteasome 20S subunit beta 8): inhibitor; biochemical pActivity 8.89; drug target
- PSMB9 (proteasome 20S subunit beta 9): inhibitor; biochemical pActivity 8.89; drug target
- PUP1: inhibitor; covalent

Compound: MARIZOMIB
